# GCGACUG

Organism: Gallus gallus
Source: miEAA, miRBase Seed family mature

microRNAs (1):
gga-miR-6687-3p
